GO term: DNA nucleotidylexotransferase activity
Species: Macaca mulatta
Database: Gene Ontology annotations
Description: Catalysis of the reaction: deoxynucleoside triphosphate + DNA(n) = diphosphate + DNA(n+1); template-independent extension of the 3'-end of a DNA strand by one nucleotide at a time.
Identifier: GO:0003912
Parent terms: is a DNA polymerase activity
Aspect: molecular function
Evidence codes: IBA biological aspect of ancestor; IEA electronic annotation

Genes annotated directly (1):
- DNTT (DNA nucleotidylexotransferase): enables, IBA; IEA
